Organism: Escherichia coli K-12
Source: Gene Ontology annotations
Aspect: biological process
Evidence codes: IBA biological aspect of ancestor; IEA electronic annotation; IMP mutant phenotype

Genes annotated directly (1):
- tmcA: involved in, IMP PMID:18668122; IEA; IBA

GO term: tRNA acetylation
The modification of tRNA structure by addition of an acetyl group to tRNA. An acetyl group is CH3CO-, derived from acetic [ethanoic] acid.
Identifier: GO:0051391
Parent terms: is a tRNA modification; is a RNA acetylation
